Relations of Homo sapiens TANK in MSigDB transcription factor motif sets, through Pathway Commons

TANK has its expression controlled by NF1; NR3C1; PAX8; SRF; STAT6; ZHX2.